# adult prothoracic gland innervating neuron PG-LP

Organism: Drosophila melanogaster
Source: FlyBase phenotype annotations (phenotypic class, or the anatomical structure affected)

Neuron that secretes prothoracicotropic hormone that is present at least during the pharate adult stage. It innervates the prothoracic gland, which deteriorates during metamorphosis. It has its soma in the superior lateral protocerebrum, where it also arborizes in close proximity to s-LNv neurons. It is involved in regulating the circadian rhythm of adult eclosion (Selcho et al., 2017).

Genes whose perturbation gives this phenotype (1):
- per (period): per<01> PMID:38442160

Identifier: FBbt:00048045
Synonyms: adult l-NSC PTTH; adult prothoracic gland innervating neurosecretory neuron of the lateral protocerebrum
Parent terms: is a primary neuron; is a adult neurosecretory cell of pars lateralis
